Gene set: OCIAD1
Species: Homo sapiens
Database: Harmonizome dataset Pathway Commons Protein-Protein Interactions
Description: OCIA domain containing 1.  (NCBI Entrez Gene Database, 54940)
Link: http://www.ncbi.nlm.nih.gov/gene/54940
Set type: interacting protein
Association: protein-protein associations from low-throughput or high-throughput protein-protein interaction data
Measurement: association by data aggregation

Genes (10):
ATF7, ELAVL1, FLOT1, MAX, MYC, NRF1, SDHB, TAF1, UBC, UBD
